GO term: protein K27-linked deubiquitination
Species: Homo sapiens
Database: Gene Ontology annotations
Description: A protein deubiquitination process in which a K27-linked ubiquitin chain, i.e. a polymer of ubiquitin formed by linkages between lysine residues at position 27 of the ubiquitin monomers, is removed from a protein.
Identifier: GO:1990167
Parent terms: is a protein deubiquitination
Aspect: biological process
Evidence codes: IDA direct assay

Genes annotated directly (4):
- YOD1 (YOD1 deubiquitinase): involved in, IDA PMID:23827681
- OTUD6A (OTU deubiquitinase 6A): involved in, IDA PMID:23827681
- OTUD3 (OTU deubiquitinase 3): acts upstream of or within, IDA PMID:26280536
- USP15 (ubiquitin specific peptidase 15): involved in, IDA PMID:33093067
